# Vascular granular osmiophilic material deposition

Organism: Homo sapiens
Source: Human Phenotype Ontology gene annotations

Accumulation of granular osmiophilic material in blood vessel walls. Osmiophilic material becomes black upon staining with osmium tetroxide. Deposition of granular osmiophilic material (GOM) is the vascular pathological hallmark of CADASIL, which is the most prevalent hereditary small vessel disease and is caused by missense mutations in the NOTCH3 gene. GOM have been shown to contain NOTCH3 ectodomain (NOTCH3ECD) and extracellular matrix proteins, and can be visualized ultrastructurally in the tunica media of small arteries and capillaries. These electron dense GOM deposits are located in the basement membrane of mural cells, i.e. vascular smooth muscle cells and pericytes. In both manifest and pre-manifest CADASIL patients, GOM deposits are present not only in brain vessels, but also in vessels of other organs, such as the skin.

Genes with this phenotype in their diseases (7):
- CTSD (cathepsin D): neuronal ceroid lipofuscinosis 10 (OMIM:610127, 2/5)
- HTRA1 (HtrA serine peptidase 1): Cerebral autosomal recessive arteriopathy-subcortical infarcts-leukoencephalopathy (ORPHA:199354)
- DNAJC5 (DnaJ heat shock protein family (Hsp40) member C5): ceroid lipofuscinosis, neuronal, 4 (Kufs type) (OMIM:162350, 1/1)
- PPT1 (palmitoyl-protein thioesterase 1): neuronal ceroid lipofuscinosis 1 (OMIM:256730, 16/16)
- CLN8 (CLN8 transmembrane ER and ERGIC protein): Northern epilepsy (ORPHA:1947, very frequent)
- CLN6 (CLN6 transmembrane ER protein): ceroid lipofuscinosis, neuronal, 6B (Kufs type) (OMIM:204300)
- NOTCH3 (notch receptor 3): cerebral arteriopathy, autosomal dominant, with subcortical infarcts and leukoencephalopathy, type 1 (OMIM:125310)

Genes in whose patients this phenotype was looked for and not seen (2):
- CTSA (cathepsin A): brain small vessel disease 6 with leukoencephalopathy (OMIM:621394, 0/1)
- NOTCH3 : autosomal recessive cerebral arteriopathy with subcortical infarcts and leukoencephalopathy 1 (OMIM:621295, 0/2)

Identifier: HP:0003657
Synonyms: Granular osmiophilic deposits (GROD) in cells
Parent terms: is a Abnormal vascular morphology
